Organism: Homo sapiens
Source: Harmonizome dataset GO Biological Process Annotations 2015
Set type: biological process

Genes (32):
- RIPK3 (receptor interacting serine/threonine kinase 3)
- TGFB2 (transforming growth factor beta 2)
- PDCD1 (programmed cell death 1)
- ZC3H8 (zinc finger CCCH-type containing 8)
- CD27 (CD27 molecule)
- BLM (BLM RecQ like helicase)
- RAG1 (recombination activating 1)
- PRKCQ (protein kinase C theta)
- IDO1 (indoleamine 2,3-dioxygenase 1)
- ADA (adenosine deaminase)
- CCL5 (C-C motif chemokine ligand 5)
- TP53 (tumor protein p53)
- LGALS3 (galectin 3)
- SLC46A2 (solute carrier family 46 member 2)
- SIGLEC1 (sialic acid binding Ig like lectin 1)
- PIP (prolactin induced protein)
- CD274 (CD274 molecule)
- PRELID1 (PRELI domain containing 1)
- LGALS16 (galectin 16)
- FADD (Fas associated via death domain)
- ADAM8 (ADAM metallopeptidase domain 8)
- NFKBID (NFKB inhibitor delta)
- GPAM (glycerol-3-phosphate acyltransferase, mitochondrial)
- BMP4 (bone morphogenetic protein 4)
- WNT5A (Wnt family member 5A)
- CASP8 (caspase 8)
- RORC (RAR related orphan receptor C)
- DOCK8 (dedicator of cytokinesis 8)
- TSC22D3 (TSC22 domain family member 3)
- HIF1A (hypoxia inducible factor 1 subunit alpha)
- JAK3 (Janus kinase 3)
- PDCD7 (programmed cell death 7)

Gene list: regulation of t cell apoptotic process
Any process that modulates the occurrence or rate of T cell death by apoptotic process. (Gene Ontology, GO_0070232)
Link: http://amigo.geneontology.org/amigo/term/GO:0070232
